ZNF639 (zinc finger protein 639) (part 3 of 4)
Homo sapiens, GTRD 20.06

Method: at least one ChIP-seq meta-cluster of the factor in the promoter, -1000 to +100 bp from the transcription start site

Bound genes, continued:
KANSL3 CLDN6 GTF2A2 CTSF ILF3-DT CEBPB ANPEP ENSG00000272068 NOL10 CXorf58 CCDC120 AF213884.3 PEX19 RPL36P8 DIS3 BLACAT1 PEF1 LCTL PDIA4 NCAM1-AS2 AC010319.3 GMPS DNAJB1 CYP24A1 CNOT3
ZBTB35 SNHG19 OXA1L-DT GMDS-DT USP53 SOCS5 NDFIP1 ENSG00000226964 CHIC1 MPP1 APPBP2 POC5 HARS2 LINC01844 IL15RA RAB33B-AS1 POFUT4 LRPPRC KIF18B OSTF1 FBXO42 UNC45A LRRC37B PHTF2 C6orf47
ARPP19 ERCC5 WAS AASDHPPT DCAF6 SAP30 BLTP1 AC005625.1 SSR1 CCT7 ENSG00000228624 UBQLN4 CCDC97 POU4F1 LAMTOR2 QTMAN TESK1 GPR180 NBPF3 MFAP1 ZRANB2-DT COTL1 ATG4D MAP4K2 ARID4A
ABCC10 DNER PDLIM3 PXDC1 DNAJB6 GPRC5D-AS1 SNORD115-3 KIF16B CMTR1 LOC105370103 ENSG00000255916 N4BP2L1 TMPOP2 PRRX2-AS1 CDKL1 NPEPPS RUFY1 EDRF1-DT SHMT1 LOC124904478 ENSG00000226767 SIRPA STEAP2-AS1 SCYL2 TRIP12
CHCT1 AP3B1 LOC105372725 BRCA1 COG6 EPN2 TRMU LEO1 DNAJC19 KDSR SPAG9 POLA2 TBC1D32 AC005606.2 BOLA3-DT MSH6 SHLD1 LINC01275 CAMSAP3 ST3GAL3 PRDX2 TSLIG2 SNORD104 SLC35B1 VTI1B
ZNF677 HAUS5 CHAF1B DARS2 SPIRE1 ARPC1B ARSG HSPA6 GSDMD BST2 MUS81 SS18L1 BBS1 PTK2 ENSG00000182621 DUS3L ZNF528 HMGB1P49 PRDM10 TTL MIR3180-4 FEM1C CIMIP6 SLC38A1 SLC25A29
TRMT61B P3H1 ZNF443 PIPOX S100A11 CCDC127 GAS5 LRRC8B BICD2 MEA1 WDR47 ENSG00000260007 SAR1B STEAP2 ENSG00000256861 EFHC1 SLC4A8 RBM25 RASL11A TRIB1 H2AC17 FCER2 PFAS KMT2A KRIT1
FRG1BP CENPV PFN1 AP000547.3 AL161640.1 MAGEA12 LOC105371597 HES4 ZNF555 RNASEH2B AC067930.1 DCTD SDHD GABPA MAP4 AP001363.2 FDXACB1 IL17RD JRKL ENSG00000236677 PBRM1 FBXO43 IL32 AMDHD1 MRPL10
ERVFRD-1 NRIP3-DT EML1 PRDM11 UNG SUMF2 SMG1P5 METTL2A ENSG00000258325 ZNF226 WDR83OS ENSG00000197099 ZNF785 LOC124906712 FAM167A IPO9-AS1 ENSG00000266885 LINC01623 BMS1P4 SAAL1 LINC02288 ZNF324B ENSG00000279491 SEC14L2 SUPT20H
YY1 HOXC13 ENSG00000244039 VPS13A EIF6 PPP3CB-AS1 RAD51AP1 GNA15-DT BCL9L SUN2 FGFR3 MEX3A ARHGEF12 JADE3 YJU2 ENSG00000260430 ENSG00000148362 RAB11FIP1 CDH23 TRAPPC2L CRTC1 MIR4276 PEX39 SNRPA DENND5A
PDCD4 ARFIP2 LINC01089 ZNF8 CRKL CNOT12 MFSD12 RPL35A PAFAH1B3 AC079447.1 AC122129.2 ZNF670-ZNF695 ENSG00000258674 ENSG00000263212 PTBP3 ACVR2B FZR1 PPP6R3 TVP23B EIF3F SLC34A2 STX12 EIF4G1 ENSG00000269069 TNRC6A
ENSG00000279268 UBE2N LINC00662 GGNBP2 AC009509.2 MGME1 MARCHF6-DT PPRC1 VPS37D GSN ITPKA CCDC7 LOC101929657 NUFIP1 ACTR1B DISP2 DNHD1 ASCC2 ENHO APOB ENTPD8 ACRBP YEATS4 SYN1 ZNF786
AC069185.1 SSRP1 AL133551.1 AC010487.3 ABCA7 CFAP54 PCSK6-AS1 IRAK4 HDLBP GLB1L2 CYB561A3 KRT75 ZFYVE28 CNOT7 LINC02772 COIL RPUSD4 ERCC2 PSMG3 MIR6077 HMGB3P22 ENSG00000252011 EXOC5 GNAO1-DT ITGA7
SIRT4 ENSG00000224358 RHBG SIRT5 CDV3 NTAQ1 STARD6 MIR7849 DNASE2 DESI1 PNPLA6 TMEM74B TEX19 TOP3A CELSR3 ZNF77 MSH2 LINC01399 CCDC121 BTBD3 CATSPERG CNOT4 EEF1E1 HRAS RPL10
PPTC7 MCM3AP PPP2CB MAML1 LZIC ANKEF1 PARL AP001972.4 PDGFA ENTPD5 NADK2 CSGALNACT2 JADE1 NASP MOV10L1 ZNF214 LRRC20 RNU5A-1 BAG3 CLDN12 TMEM134 PIN1-DT ENSG00000227543 NACC2 ENSG00000274086
SP3 TNRC6C RTKN2 STPG2 CTDSP1 DRC8 NEMP2 PDZD2 PSMB7 ENSG00000249776 VSIR PAM16 SMIM19 SFXN2 AVPR2 NUP54 GNMT AC008429.3 AL590787.1 RNU5B-1 CCDC83 TRAPPC2 SPMAP2L NUBPL ENSG00000279827
ENSG00000270876 PPP5D1P ZNF224 CEP57L1 OR4K17 B3GAT3 PSMB6 TMBIM4 ENSG00000260735 MKRN1 AC016257.1 CLU ZNF101 AC133919.1 TUBG1 ENSG00000246263 SEC13 TTYH1 OCRL NAGLU AP000894.4 CLEC16A TRIB3 NAGK DNAJB2
CXXC4 RFNG ENSG00000226419 MYH7B COQ8B EPS8 NOXA1 SLC39A7 VAC14 KDM1B ZNF318 ANKRD12 ENSG00000278862 CRYZL1 AC020659.2 RPS6KA2 TECPR2 ZNF559 NXPH3 LASP1 ENSG00000233396 LRRC14 AL137802.2 MED21 STX17
AC012313.9 SEC24A TBL3 CCDC92B ENSG00000267640 B3GNT2 CST3 BRF1 ARL4D RPL23AP79 ATF6B PTK2B CACTIN ID3 ATP5IF1 ENSG00000254067 OXSR1 ENSG00000253258 PKN3 CD8A CKAP5 KHDRBS3 ENSG00000255339 ENSG00000259687 VANGL2
NMRAL2P ZNF692-DT PRPF19 TGFA UBIAD1 USP12 NSUN2 CFAP69 HLF DCAKD SLC35A5 ENSG00000260992 AC091965.1 SPTLC1 PIH1D1 HBQ1 ENSG00000255050 WDR83 P2RX4 MASP2 CERT1 TDRKH-AS1 APBA3 PSMD14 CDK1
NTRK1 MIR4258 GID8 PAXIP1-DT ZMYND12 ME1 RNF111 RNF214 NDUFA3 ELP2 PLXNB1 RPL32P7 DCAF16 ENSG00000258446 CSRNP2 ZFP64 GRIN2A CEP192 AL031848.1 RNU6-7 FAM124B RRP15 CEPT1 AC007881.3 PEX3
SLC39A3 ZBTB37 RANBP10 LOC101928295 LOC105369167 API5 AC245014.3 MINDY2 ZNF699 DPH7 RXRA KCTD2 PTP4A3 PLOD2 PGBD4 RIC8B LOC124900339 GLYR1 ENSG00000273998 ENSG00000234350 RNPEPL1 CORO7 PFDN5 WDR5B RN7SL371P
BLOC1S6 TMUB1 SPRY2 OTUD6B CDCA2 KBTBD8 MRPS16 NCK2 CACNA2D4 NBPF11 PDE4C SPACA5 NOSIP SNX33 ENSG00000249572 FBXO15 RIOX2 ENSG00000280035 ID2-AS1 ENSG00000283208 ENSG00000248275 ENSG00000236816 ENSG00000258790 ENSG00000229539 TJP1
RSRC2 GGA2 CCDC18 MIX23 RPL23A AKAP8 ENSG00000228043 CAD SLC6A8 TCTN3 LMNB1 PMPCA DHCR7-DT POMGNT1 ODC1 GPR107 EP400 ENSG00000235910 ETNPPL GPALPP1 MMS19 FAM47E-STBD1 FLNA ZNF17 RPL13AP12
DHX32 ZBTB45 MATR3 SNHG10 RGL2 ANTXR2 ASB8 AP000944.1 PYCR1 VMAC RBM45 ARHGAP12 MICOS13 ZFPL1 HSPB1 RDH13 RCHY1 CPLANE2 SYDE2 CMTM4 NECTIN3 SLC35B4 WNT8A LINC01929 MTHFD1
ENSG00000254979 SPAG5 JAML AC005597.1 CABLES2 THRB TMEM191C OLFM2 ARHGAP22 NUDT16L1 LYSET NSMCE3 DPY19L4 NVL KRTAP5-5 DDX47 AP000769.2 WAPL TFR2 CDR2 HOXD3 CNOT8 PPP2R3C SLC43A1 CYP20A1
FAH MRPL46 NCSTN SERF2 THAP11 FMNL3 OARD1 AC123912.2 GAL3ST4 ENSG00000277072 INTS6-AS1 GBA1LP NADK XRCC3 LOC115308161 ZNF667-AS1 EID1 NOMO1 ENSG00000279859 CCDC90B DBR1 UGCG Telomerase-vert RPL17 PCYT1A
RAB26 EP400P1 ZNF892 NDUFA5P3 PLOD1 UBALD2 ENSG00000250644 AL139412.1 NDUFV1-DT PLAC9P1 INO80C LARP4B ENSG00000254762 CATSPERT ZFR DNAAF10 ENSG00000259943 SMARCC2 MIR6781 NARS2 ENSG00000245904 TOMM22 DSTYK CCDC142 ZFPM2
TAGAP-AS1 GTF2IRD1 TEF GOLGA7 PTRH1 SPIRE2 CCNDBP1 ETNK1-DT ZNF845 ZNF263 AGBL5 MIR3621 CLASRP IMPA1 LARS1 AL139120.1 EPCAM AKT2 URGCP-MRPS24 AC125494.1 FGF13 SBDS LPCAT3 EP300 NFE2L3
ANAPC11 ENSG00000230258 ZBTB43 SRP54 PVR ENSG00000232480 MIGA1 KRT10-AS1 CKAP2-DT SLC19A2 GPR176-DT TAF12 TTC28 MYOM1 STXBP3 TRNP1 CELF1 CSHL1 NOCT SAPCD2 DOCK7 RMND5B PEX11G PVT1 AKR1B1
PITRM1 ZNF436 QPCTL AL109811.4 SP2 PPCS AC133919.2 PROCR FBXL17 TDRD7 RMND5A PARAIL NGFR RANBP2 CSKMT CCER1 GFM2 TMC8 AC105935.1 RNPC3 ASH2L AC100830.2 H2AX PLA2G15 ZZZ3
ENSG00000267532 SERPINB1 SNRPB LZTS2 TMBIM1 PXT1 SGPL1 AC092295.1 TMEM212 CPNE2 TSPAN17 TMEM60 RDX SNN PDHX KRR1 MRTFB SNRNP25 ASIC4 RHOT1 S100P DNAH11 SAMMSON CARD10 NUCKS1
DDX39B-AS1 INHA PWP1 CFAP251 NKAP M6PR EPM2A DEF8 KIAA0513 SEC61A2 C19orf73 C12orf57 ICAM5 TRIM28 GYG1 SNRPC KLC1 HP1BP3 SNHG15 ENSG00000235408 ENSG00000280129 DCAF12 RGS12 AP005273.1 MORN5
ENSG00000249141 CAMK2B ENSG00000158747 AC051619.8 ATXN2-AS CMTR2 TMED7 STAP2 TBC1D9 AC080013.5 TIGD2 LOC124901582 INIP NECTIN4 SLC4A8-AS1 LOC105371773 PRKAR1A AC104187.1 LRP5L MIB1 SULT6B1 DUSP28 PTRH2 ZNF296 LOC101929609
DZANK1 BORCS8 PSMA2 ANKRD63 E2F7 KCNB1 GNPNAT1 EXOC3 GATA5 TMEM67 ZBED1 RPL30P12 SEC1P ENSG00000165121 ENSG00000278077 LINC02609 ELL3 RANBP9 FAM20C SMG1P1 FAM76A TENT2 COPA RAVER1 ATN1
ENSG00000243347 CTNNBL1 SH3BGRL3 FOXRED2 BOLA3 ENSG00000263293 STRN4 PLSCR1 RPS6KA5 ABTB1 PJA1 NSMCE1-DT PAGE2B EVI5 IDE OTUD1 RIOX1 MRPL42 ENSG00000235214 HNRNPH1 CRLF2 PTPRM ING1 CRYBG1 ZFP69B
CAPS2 RPS2P36 A2M-AS1 IQGAP2 CSE1L-DT LCMT2 LRFN4 KLHL36 VMA22 LINC01436 ALG6 TEX9 DMTF1-AS1 ATF7IP2 PRR14L DDX59-AS1 FKTN-AS1 CINP ZNF45 GATA4 PDPK1 CNDP2 REPS1 MEX3C ENSG00000280211
LIN9 TPK1 ENSG00000181222 MRPL58 TUBA4A ENSG00000261886 ALOXE3 ENSG00000254779 CAPRIN1 CELF3 ZNF799 FLYWCH1 TPX2 RAF1 MAPK9-DT ENSG00000275294 DCAF17 FIP1L1 LNC-LBCS MARVELD3 PSMA1 LNPK KDM2B UBTD1 DNAH3
STXBP2 ZBTB44-DT ZNF551 GFPT2 ATF7IP OTUD4 AKAP3 TSACC CFAP298 GP1BB SEMA6B NUP133 LINC02764 TMEM120A AHNAK2 ENSG00000282827 TAOK3 DSG2 SACK1G RUBCN TERT BBS9 SP9 NIPAL1 VMA12
LPIN2 AARS1 ALDH18A1 ENSG00000237494 EIF4E SMARCD3 AL138762.1 BMP2K-DT TRAM2 PLEKHH3 EPC1-AS1 TMEM87A KBTBD11-OT1 TSEN2 ENSG00000236617 LOC100507250 DRG2 KHDRBS1 CANT1 TTC38 RAP1A RARA SSB B4GALT6 ISOC2
ENSG00000279368 RCOR3 AXIN2 CCNQ ZBTB4 METTL18 IFITM2 RNF141 FAIM ZNF483 LINC01022 NUP37 ZNF546 ABHD10 CCT6B ENSG00000279590 RPS6 CWC25 BPNT2 MNMIP1 YWHAQ ZSCAN18 ENSG00000220267 GPN3 RTN3
APOM RASIP1 ENGASE SLC9D1 ENSG00000139323 PIAS4 MDK DYNC2LI1 TAP2 MRPL44 PIAS1 ANKRD17 ENSG00000229204 ENSG00000267986 COA7 RRAGC-DT TMEM267 ZNF217 ODR4 TOX4 DDIT4 NUDT16 TOM1 ZNF528-AS1 AL365295.1
TDRD5 PAICS ENSG00000233806 ENSG00000223653 ACTG1 PLPP5 ZNF346 TGIF2 PSMD14-DT ASCC3 ATG2A ZMAT2 ENC1 RNF126 ACTR6 CDK5 TAPT1-AS1 PPP6R2 RTKN CCSAP GET4 HACL1 HDAC4 ZNF765 CCDC22
FAM131B-AS2 TARS2 AC245140.2 DEPDC1 HDAC11 DLGAP5 DNAI7 ENSG00000278962 WWC2-AS2 CDC42BPG TRABD-AS1 CCDC136 C2orf42 EIF4E1B CD276 RNFT2 ZC4H2 CCDC85C RNPC3-DT RALGDS AJ003147.1 MFHAS1 UBAP2L PSMB9 STRADA
RALB PPP1CB PSMD9 NRSN2-AS1 ENSG00000283332 ZNF461 UQCC2 NXT2 ZNF254 PRPF4 AAK1 ENSG00000248925 NPEPPSP1 DMTN CEBPZOS RPS9 INO80E RNASEK SARDH TBC1D10B C8orf33 Metazoa_SRP CBX7 PIK3IP1 TMTC4
TRIM6 ZNF165 COPB1 RNF149 FAM161A POPDC1 ARL4A SAMD13 EFHD1 UBE2O MTERF3 COG8 PTPN11 DDX54 ENSG00000214347 MED18 ENSG00000278953 NPHP3-AS1 ADGRG1 RPL13A MZT2A MMP15 FCF1 KNOP1 MRPL33
KIF1C ENSG00000282870 ERCC6L2 LOC124904695 ENSG00000272086 UBE2V1P4 ABHD1 CDCA3 POLK ENSG00000249085 RBM15B RAD9B TDRP PARGP1 LOC101927687 EEF1G RPL17P41 MRPL11 ISLR2 E2F1 ZNF232-AS1 LOC105376060 FTX GLCE SEPTIN7P9
C15orf61 UHMK1 AL109614.1 TBX18 SRF APOBR SRP72P2 ENSG00000272556 ADAM9 L3HYPDH FAAP24 PAPSS1 NDST2 TSGA10 SAMD11 ENSG00000226239 ENSG00000215237 SMG1P3 NDUFB7 CAPN12 STRIP2 RAB11FIP4 RIF1 C5orf63 ENSG00000275121
PTMS SNHG3 WDFY3 FECH SNORD48 DYNC1LI2-DT PDCD2 ANKMY2 POLR2B CAND1 BANP PALS1 GMPPA FUBP3 KAT2B PSEN1 CCDC88B PAQR3 DGCR8 ASPH TSPAN31 ZC3H13 TNFSF4 AC087190.2 ENSG00000260148
PROKR1 ATAD2 KNTC1 ELF1 KARS1 ANAPC4 ENSG00000229766 ZC2HC1C SPDL1 SMIM29 ENSG00000283117 ENSG00000280734 GTF2IRD2B DENND6A-DT DEPDC7 ORAI2 RHOT2 ENSG00000230415 NDUFB8 TSLIG3B CHMP4B UBE2L3 SNRPD1 LOC105372295 TRAPPC5
BTD TCEANC2 SIGLEC6 AL049780.2 NSDHL BICRAL LSR BORCS5 FBXO4 MIR3124 ENSG00000254929 ENSG00000273269 CCHCR1 ALDH16A1 CBX4 UNC119B RAB5C ERVK3-1 CPNE7 STAU1 DENND4C AC021016.3 ENSG00000254678 PARP12 TMEM190
DENND2B AL645608.1 RPPH1 UTRN PTDSS2 ENSG00000281348 GTF3C6 CDC25C ZNF282 FEM1B BAIAP2-DT SCMH1-DT CLDN16 ENSG00000254333 TENT5B LRRFIP1 SLC35B3 CDC20-DT ENSG00000256632 LINC00612 CLN8-AS1 RNU5E-6P ENSG00000280388 SLC9A5 RAB11FIP2
COQ6 LMNTD2 AKT1S1 ITGA9-AS1 MBD3 LAMTOR5-AS1 CEROX1 C2CD2 AP003498.1 CCDC88C ENSG00000233825 NCAPG2 KMT5A ZC3H7A WWOX CISD1 OSR2 TRAPPC10 GYS1 BABAM1 ENSG00000259080 CCDC71L PPP1R13B FGF7 SDC4
SNX6 WDR4 MRPL22 CTH SCO2 MCPH1 LINC01511 ENSG00000264538 ATL2 TDRKH AC079949.1 C1orf220 PSMC2 ZNF585B CHML ZNF559-ZNF177 PCNX4-DT OIP5 TSHZ2 UBXN1 RNF8 YPEL2 ENSG00000262651 LINC02432 UBE2F-SCLY
AC145285.3 CHTF8 ANGEL1 XIST DCXR-DT FARP1 MCU C3orf85 ZNF561 MPDZ PADI4 AL807740.1 ENSG00000273571 PTP4A2 CNP PCYOX1 C22orf23 RN7SL296P RND2 REEP5 NR1D2 GALNT7 SCAND3 SSH3 ENSG00000275468
AC016700.3 AC005618.1 HMX3 AC022509.4 RPS21 MIR3688-2 TPRN MSL1 RPSA HERPUD2 MIR4716 VDR ENSG00000223725 CHTOP ZNF628 POGLUT2 ENSG00000236269 ZNF563 IGFALS VPS9D1 AC126755.3 GAPDH GAA CBFA2T3 VAV3
CLN3 RNU6-218P KRTAP5-AS1 KRT10 AC022400.4 WRN A2M LOC124901405 USPL1 BNIP2 GTF2IRD2 DHX9 KIAA1958 NOD1 EIF1AD ACOX3 GRM2 CCDC124 PSMA6 NEDD8-MDP1 COA6 LOC105376944 CLIC2 INTS11 FZD6
MYNN GZF1 IQSEC1 FBXL6 AHDC1 CXorf38 ABCB10 ENSG00000280161 FCRLB AFG3L1P ENSG00000232022 ENSG00000228393 ENSG00000268107 H2AC25 ATP6V1G1 MAN2A1 GINM1 ZNF417 PPIF COPB2-DT AC233992.1 OFD1 LOC101927793 YARS2 TBCC
EZH1 ANKRD10 AL512625.2 SAMTOR NR2F2 PLOD3 SOCS2-AS1 BCL2L13 ITPR3 ENSG00000234062 CHST13 PRH1-PRR4 SAMD8 NUP85 IFT88 TIMMDC1 MINCR SEC24D C21orf58 AC010907.2 FUOM ARHGEF16 ODAD3 N4BP1 XYLB
CTSB RUNDC3A ENSG00000230695 TRIM15 LZTR1 PUS10 ABCC6P1 SLC66A2 SLC35F6 DIP2C HEIH QKI ENSG00000275198 ZNF670 ENSG00000275645 INTS4 PCCA TM9SF4 GDPGP1 MTA1 CLNS1A SAP30L OSBPL7 FBLN2 EPB41L1
PAF1 CSTF1 MIATNB SNX10-AS1 UTP11 LYPLA1 SHLD3 METAP1D METTL21A ZNF195 CYP4V2 INO80B-WBP1 TTC32 PCYOX1L MYG1 RPRD2 UBE2I-AS1 ENSG00000235494 SMC3 YAE1 ZNF473CR SOCS2 AGBL3 NBPF12 PPP3R1
ZNF24 FUNDC1 PPARGC1B AC126763.1 NUP188 JMY ITPRIP CWC27 MIR17HG NCOA5 HDAC5 CD55 CHST12 LMO2 SOD2 DNAI1 ZNF571 MPLKIP LSM7 ENSG00000223910 DGKD EHBP1 MOGAT3 CEP97 USP19
ENSG00000259843 SLC4A11 RGCC CDC37L1 TRIM36 ZMYM6 AC006449.6 SUCLG2-DT BRD3OS ZBTB21 ENSG00000245750 MRPL39 BICDL1 OCEL1 RUFY3 SUMO1 AC010761.6 BDP1 PARP1 CIP2A NEUROD4 SDC2 RUNX1T1 AL359878.1 COX6C
POLR3F NUCB2 PWWP2A ENSG00000257341 PCDHB9 NFIL3 MEIOB SNHG29 TP73 BRF2 RABGAP1L LENG8-AS1 ARHGAP42-AS1 TBC1D14 MAPK3 LRRC58 CYP39A1 CAPN5 RBM48 ENSG00000111780 CSF1 PPP1R3D Z99774.1 ENSG00000273025 BIRC5
FOXP4 SDHAP1 JUNB GCC2-AS1 PRTG ENSG00000267036 ENSG00000277830 ENSG00000230185 FTH1 CTNS BBC3 NAPB LINC01101 USP33 PNPLA4 PLEKHG4 TAOK1 DHX37 NR4A1 ARHGAP23 B9D1 DGCR6L MTG1 PSMA3 ARHGAP11B-DT
DGAT1 GOSR2 CYTH3 CNOT9 C21orf91 EGLN3 ARFGAP1 HUWE1 RN7SL521P ZNF451 ENSG00000183514 KLHL12 ZBTB44 KLK2 CCDC43 ENSG00000272980 NUDT18 HCG18 SIRT6 ACTMAP C1QBP PFKFB3 PIGBOS1 SPOP AC004825.2
RUFY2 MBTPS2 CLTC PLPP3 ACLY RDH14 TRPT1 ZC3HAV1 IFI27 TMEM62 CCDC47 DNAH14 ATP5MK SUCLA2 CWC15 CD27-AS1 MIR6853 PRRC2A TMEM18 HMBS RPL37A-DT SERTAD3 LIPT1 WEE1 HOXB3
SMC6 ELMOD3 LOC105370921 LAMTOR4 TUBA1C TTLL13 LINC02798 ENSG00000264920 FEV SYNE3-AS1 KLF3 SNX18 LHFPL1 PPP2R5D ARMC8 WDR73 PAXBP1 ZNF300 ATP6V0D1 ENSG00000250299 ERI2 PNRC1 GHRHR RSU1 SIAH1
ANKRD39 SNRPD3 RAB36 GAREM1 BMP8A KDELR3 CDK10 C11orf71 DYNLT2B ENSG00000257767 MLLT10 RBM12B METTL8 FTL GABBR1 STARD3 NUDT3 ZNG1E ENSG00000258999 EXD1 PRORSD1P MYO3B-AS1 AC007834.1 RNVU1-18 ZSCAN32
PLEKHB2 STYK1 EIF3B PRRG2 MTMR2 DDX23 GTF2H1 DUSP10 ASPSCR1 ZNF432 RNVU1-2A DUSP19 RCAN1 ENSG00000272146 ENSG00000238279 MROH1 HAPLN2 RAD21L1 AC004908.2 FOXO4 CRLF3 AC008667.4 SPCS3 SPTSSA RASGRP1
TMEM59 SNX8 IGSF11 LINC00491 GARNL3 TCEA2 LINC02266 PTGR2 AC139149.1 TSPAN10 KHNYN CXCL11 ZBTB26 TTBK2 ATP6V1B2 SNX30 CPT2 NEDD4 ZNF425 SLC35E3 RPS11 PRMT2IP MASP1 OGFOD3 ATAD3B
TBC1D25 RABGAP1L-DT DHX15 B4GALNT3 ZNF331 AIG1 MRM2 GTF2IP4 HSD17B10 DNAJB9 CFAP99 KLHL26 NORAD CCDC183 AC254629.1 PSMD12 CSAG1 AC097639.1 ENSG00000282836 ACSM1 TNPO3 KLF11 AC022613.2 KLHL5 TAFA2
RNF220 AC135050.5 YAP1-DT NMRK1 MRNIP CFAP68 ENSG00000250264 LCDR MIR4674 AL592431.1 RAD23B PATL1-DT SLC2A11 BRD10 TBX10 ZNF706 PSCA CCDC9B AC022364.1 YJU2B AC011466.1 LOC101926907 MARCHF5 HHIP PTGES3L-AARSD1
PGAP6 ANXA6 MTRFR PRIMPOL LOC645967 ZNF580 ZNF624 ZNF596 TACC1 ZNF644 CKB RAVER2 SSX1 HEATR3 BUD31 PCED1B-AS1 RRN3 CAMK2N2 ZNF668 USP3 ZNF285 RRAS NAA20 ZNF813 SPRYD3
NTN4 STRBP ENSG00000279048 RALA GRIK1-AS3 RTEL1 ARFGAP2 FBXO34 MESD DPY19L3 MIR3181 SNRPA1 SMIM26 MAOA ENSG00000283580 RRP7BP CCDC125 RPL37 GNL1 AC012506.2 NFRKB ADGRE3 PTHLH RAP1GAP CMTM3
GBX2 ARHGAP17 ENSG00000279069 RAP2B RNF14 SLC16A1 KCNJ10 ZNF687 TPT1 PDSS1 AC009118.2 AL121906.1 ENSG00000255568 MARCHF9 LRP6 B3GALT6 LINC03065 PLEKHM3 NEIL3 GATD1 SNAI1 ENSG00000261800 AMPD3 HELLS ENSG00000259717
ZBTB42 AC120024.1 UBE2Q2P7 SNORD54 SMYD2 AC021549.1 ERI3 GPAA1 KYAT3 RNF123 HSPE1-MOB4 LINC03009 RAB32 CLDN7 DDX21 PAFAH1B2 ZNF879 ARPC5L MED14 LINC01569 CSNK1E TMA7B CLGN ABTB2 PISD
OMA1 PRKAA2 DNAJC11 SMAD3 CDK4 CCL15 ACTN2 SPTLC2 BET1L CTDSP2 RAB2A RASSF3 CAMKMT APC MKRN2 REPIN1 GSX1 ENSG00000262831 RASSF8 PTH2 RN7SKP192 TRPM4 SAMM50 MAP3K9-DT CRIPT
STRN DHX34 SLC39A9 LRRC59 EGR2 C9orf40 FBXO8 ZNF573 MIEF1 ELN-AS1 CYP1A1 STX16-NPEPL1 ENSG00000280359 ENSG00000261420 RANBP6 ECD OTUD7A ENSG00000270024 FAABTP MIR616 AC007405.3 RRP8 SLC9B1 VN1R2 NADSYN1
SLC38A7 TMED10 AL596094.1 BIRC3 FOXD3-AS1 MATCAP2 ZNF174 DNAJC6 TLN2 TM4SF19-AS1 TEX14 HAX1 TMEM126A NFATC4 GBX1 CORO2A AGK YPEL5 PACRGL YOD1 ENSG00000256948 ENSG00000229906 SESN2 ENSG00000248121 MMP25
DGKG TRIM68 TAF8 NEK11 C2orf92 AC009812.1 FAM124A SHLD2 GUCY1A2 HSPBP1 MSX1 WDR44 VPS18 LINC02458 NECAP2 APBA2 TCF25 GRAMD4 HECTD4 TRAK2 TAF4B BSG KIF20B DCTN5 ERCC6
PIGFP3 COX10-DT HOXC5 SGSM1 ATP5PF PRPF40B SIK2 IL10RB AC027288.1 CCDC192 LRP2BP THRAP3 CSTF3 STX5-DT ENSG00000177738 CCT3 USP37 TMEM8B UQCRC2 TSPAN9 LCORL ZNF622 LTAP1 MXD1 PTPN23
JUN ADGRA2 SPATA4 LOC101927993 ENSG00000144455 TMEM167B FLJ38576 MTERF4 CENPK ANKRD11 NRBP2 ERCC1 FBXL9P APEX1 ENSG00000271576 GLMN RAB23 ATXN7L3B FAN1 PICALM YBEY Z94721.1 BFAR MAP3K7 ENSG00000261029
ENSG00000283321 NIFK-AS1 ALDH1L1 ENSG00000280417 PRKAR2A ARHGEF17 HAUS8 LINC01354 SLC25A23 ASPHD1 GNB1L SPA17 ZNF697 CYP1B1-AS1 PACS2 AC040904.1 UBE2Q1 PPP3CB FYTTD1 STMP1 POLR1F LINC03100 ZNF10 TCF19 CNTRL
SFT2D1 C2CD2L HPCAL1 BRCA2 RNU1-1 ABHD2 SLC5A6 MAP2K7 GORAB-AS1 AL162386.2 MIR3663 ENSG00000169084 ZNF561-AS1 ENSG00000277142 IL5 ENSG00000235790 DDX3X RAB5B AC103564.1 PTEN BCAN PDZD8 MFNG EMID1 MYL11
NAV2 CARD8 FKTN FZD9 AL627171.1 PPP1R35 ENSG00000217825 FALEC NPHP3-ACAD11 PPM1H CCND1 RAB1A ENSG00000269307 SNAP29 HASPIN ZNRF2 EBAG9 MAIP1 IFT172 ANKRD19P GAS2L3 SMG5 SOHLH2 ATP6V1H HTT-AS
ANKRD20A5P ENSG00000237945 RPL6P25 AIMP1 MIR4766 HBP1 ZNF274 CMTM8 C14orf93 AL139246.5 MYCBP2 GDI2 PGLS-DT ZNF75A PGRMC1 L3MBTL4 PSEN2 RBSN ZNF79 KIAA1143 FNTA STAM2 RAN CWF19L2 LOC101929270
LOC122526780 PRDM2 FBXO27 ARIH2 DEF6 ENSG00000272162 AC068473.5 ENSG00000254554 ADPRHL1 SLC7A8 RNA5S17 TNIP1 SCAF4 PCGF3 SLC60A2 FAM217B LPGAT1-AS1 ATP2B1-AS1 ESS2 FBXO24 UBE4B UNK ZNF629 DNAJC21 BCAP31
MRPL4 ENSG00000265758 PBX1 ENSG00000239985 MED4 XKR8 NEURL3 MRPS31 TEX30 MTRF1 AC017100.1 ENSG00000248092 EMC7 EEF2K TFDP1 LOC100421658 ZNF26 NMT1 CCDC77 ENSG00000258924 TMEM208 PIGK SNORD43 YTHDC1 DNAJC22
HNRNPM PSMD7-DT CTPS1 WDR35-DT SAMD4B ENSG00000260475 CDS2 VRK1 ZNF687-AS1 ENSG00000255182 HDAC4-AS1 HSPA8 IRF9 SRSF1 ENSG00000245694 RNF144B RNA5SP21 PSMB1 NT5C3A KRTAP12-1 SDF2 NATD1 MRAS PTPN18 RNF115
FRMD8 FOCAD-AS1 ACTR3B SNX13 CMTM7 CLDND1 ABCF1 EXOC2 MIR3185 MSRB2 PKN2 ENSG00000271040 GTF2H5 CLCN6 DGKA CALY AC012065.1 ENSG00000279663 SLC12A1 ENSG00000257252 SLC71A2 LOC105377329 ZNF341-AS1 RELL1 EEPD1
ARMC6 ARHGAP19 SLC25A36 RND1 NRL ZRSR2 PSMB3 H1-4 LRRC2 RANBP3 POP5 ENSG00000280331 ADH5 RGN CBFB PKM RN7SKP123 SPNS1 KCNK12 CDRT15P3 ANKRD36 ENSG00000272647 TRAIP TNKS2-DT FBXW8
RNU6-9 IL6ST-DT AAR2 SH3BP5L SIX4 SLC50A1 TWNK CCNH ID2 CDK2 CCDC71 AMOTL1 CEP43 SOX6 IDS ENSG00000271991 TIAL1 ENSG00000265257 HM13 CCN1 NELFE QTRT2 ENPP3 TRMT13 SNX10
TMED5 GOLGA2 H2BC13 SEMA6A KCTD19 MPDU1-AS1 ALG10B RRP7A MIR3678 C6orf52 ANKRD36C NUTM2B-AS1 SUGCT-AS1 ENSG00000283299 ENSG00000205794 FAHD1 OSBPL5 SMOX SYNE3 RPS15 ACO2 SUPT3H YIPF6 TIAM1 MYO1B
RAD54L REL LIMS1 MIR6512 AGTRAP TENT4A SYT8 CFLAR-AS1 FAXDC2 AL049775.3 ENSG00000170919 COX18 GNAI2 NPM3 BIRC6 CNIH3 DDX18 MATK IPO8 TM9SF3 ZNF776 AC010761.2 DHX35 AL513165.1 VPS35L
SFPQ DYNC2I2 ENSG00000229068 IFIT3 EPM2A-DT ENSG00000228506 TBC1D19 SF3B6 MGAT2 ARID1B ZFP62 GLB1L SLC30A7 PHAX TENT5C CHFR SPRTN PANK4 TLL2 ABCC3 NCKAP5L CHST10 NTMT1 DCBLD2 TLCD1
DDX25 PCGF1 KIAA1671 CASKIN1 MIRLET7I TMEM121 EIF3M ENSG00000249406 RNY4P10 TRAPPC3 NAPG TOE1 OSCP1 PKD1L2 SIL1 CLDN14-AS1 ENSG00000268400 CBLL1 ERMP1 ENSG00000270607 PPAN ENSG00000225979 SART1 BIVM PARP3
SLC35F5 KIF2A SYNJ1 GTSE1 KBTBD7 COA5 GSPT2 AL138831.1 NDC1 ATXN10 ASZ1 ZNF225-AS1 NCDN JMJD7 AL008635.1 QSOX2 EIF2S2 GGACT NIT1 TRIM32 FOXK1 CD99P1 SS18L2 AC020765.2 CACYBP
DAZAP2 MRPL34 RPL12 MEGF8 LONRF1 RPS6KB1 ROBO3 RYK AL136131.3 TMEM129 TGOLN2 ENSG00000181135 ATM TTC22 NBEA AKAP17A CCDC146 MTHFS IGF2BP2 CERS2 TMUB2 STK38 LINC02572 PDK4 ENSG00000064489
GUSBP11 ATG4B RPL36 IFT27 MLST8 PHF12 MCF2L2 CCDC159 LRRC8D LRRC46 UBAP2 RAG1 DDX59 RPL23AP8 DTNB MFSD1 BCL2L12 MIR6090 TMEM14A FN3K ENSG00000260774 ENSG00000214369 ENSG00000224647 AC008750.5 NUTM2A-AS1
SMPD1 TSNAX-DT ANKRD52 SMG1 JTB-DT LOC105373496 SLC17A5 UEVLD SCARNA16 ENSG00000253981 VAPB ENSG00000198211 SNORD95 AL160291.1 ZBTB11 ASNSD1 SLC66A1 LRRC37A5P ADGRG3 ZNF646 AL158835.2 ENSG00000269388 UPP2 FBXO5 PSMD13
AL139288.1 MTHFR KCNH6 LHPP AL133410.1 MIPEP MASCRNA LOC105371789 DNAJC16 RADX ZDHHC13 AL645941.1 AP002478.2 LINC01029 ENSG00000258653 AC011005.4 ENSG00000226864 TRIM6-TRIM34 LOC124900217 MPDU1 ENSG00000253666 TFEB C7orf25 ENSG00000272645 NBPF1
LINC02846 ACYP2 AL137856.1 AF241728.1 RPL7A WWP1 OSTC GCSH RHOD PHF13 MRPL50 TFB1M STK3 MELTF NDUFB3 NSMCE2 DDX39B PNO1 ENSG00000238287 ENSG00000270673 LAMB1 RHCE TMEM43 PTPRN2 ZNF14
ARVCF UBN1 HMGXB3 FAF1 C1orf35 ADAM11 PLEKHO2 SSBP4 NPM2 MYO3A MIR378A E2F6 ENSG00000227959 TMEM248 DBNDD2 ZPLD2P ENKD1 C11orf65 NAE1 LINC02202 MBLAC2 CPSF4 ENO1 FBXO38 RTN2
GALC DIXDC1 UAP1L1 IPO7 VKORC1L1 ERV3-1 LOC392145 ATP6V0D1-DT TMEM41B ENSG00000279422 ZNF658 NAP1L1 RNF146 THUMPD3-AS1 SMAGP KIF22 VHL PSMD8 GAPVD1 RSL24D1 RASSF4 AL031665.2 CSGALNACT2-DT ENSG00000230124 SAXO4
ALG3 AC083900.1 LEPROT DNAAF5 ZNF747 CLTB PLK4 ZNF146 VANGL1 ZNF133 YLPM1 YDJC ARSA ZFX-AS1 OGDH RBKS RNF113A RB1-DT JUP STAG2 SCYL1 TM9SF2 SDHAP3 RPL18A ENDOG
LPGAT1 TGFB3 ENSG00000253383 KRABD2 ENSG00000279446 UVSSA AP005262.2 LNX2 ARHGAP11A WDR41 RFX5 PA2G4 APOBEC3C ENSG00000258592 TMEM63B ANKHD1 PHF20 HSF2 SCARB2 KCNQ4 PINK1 OTUD6B-AS1 ABCF3 CCDC88A TERC
CDON NCBP3 AC239800.2 ISG20 ENSG00000274322 EXOSC5 RNU6-299P ENSG00000233547 F8 NBPF25P TMEM147 ADAP1 ZNF655 NFKBIA ECPAS ST20-MTHFS SERPINA6 ENSG00000228265 EXD3 TOB1 HK1 ENSG00000282988 ENSG00000271853 NDUFB9 MED15
ENSG00000206549 TJAP1 ELOVL2-AS1 BLOC1S3 USP48 ACVR1 RFK DHX16 NDUFS4 ITFG2-AS1 MIR4795 TTI1 ZNF830 DTWD2 PRADC1 LINC00863 PRKAB1 VSNL1 SERPINI1 CDKN2C MRPS28 SPG11 AKR7A2 NAT14 AC106028.2
HBE1 NRIP1 TANGO6 ZDHHC18 GLRX2 ZNF75D PRH1 SLC35D1 AC009403.2 BHLHE40 SDK1 SLC25A46 RGPD8 LINC00958 ENSG00000251301 TEDC1 LONP1 WWC2 ABCC5-AS1 NKAIN1 JAK3 HEATR6 ENSG00000260101 VPS45 AC114956.3
GIRGL WWTR1 AC008825.1 MYBL2 ZNF414 H2BC8 RN7SKP4 ZNF639 PRKAA1 VDAC2 ENSG00000196826 RPL29 PDE4A GKAP1 LINC01315 AP002761.2 AC087289.2 MTG2 ENSG00000261431 AC093904.1 BRICD5 BTNL9 TMEM11 ZNF56P GPD2
FUT8 CMPK2 LEMD3 NUDT9 TRMT5 TAPBPL PIGP ENSG00000233672 SS18 CASC2 CYBA TRIM16 RFX2 ZNF524 KIF15 CEP89 GSTM3 LINC00922 ZNF582 PALLD CEP250 WRAP73 VAMP8 RAB11FIP3 RTEL1-TNFRSF6B
PCSK7 CD2AP MAN1B1-DT SLC67A2 DGCR2 KIF2C ZCCHC4 TIGD7 NSL1 EEF1AKMT3 ENSG00000268870 UXT ZBTB34 TASOR FOXN2 SSBP3 KAT6B GRK4 IFT52 PCGF3-AS1 TMEM232 IFT20 ENSG00000236527 HIVEP1 ELOB
AKAP19 DCUN1D4 ADAT1 RRS1 TMEM102 PABPC1L MRPS23 AC027307.3 GPAM SLC2A1-DT SF1 ZDHHC2 PSMC1 USP1 ENSG00000226553 TIMP1 ETF1 LYAR PIGU AC084082.1 FOXL2NB DNM3 RRP1B SRRM1 ENSG00000261575
FLJ30679 TOGARAM1 RFX7 TMEM135 AMZ2P1 DDX31 FANK1 RNU2-63P AC118553.1 GTF3C2 CLDN14 IRAG1-AS1 AARS2 HACD3 MIPOL1 LOC101927708 ABCD1 SEC14L5 TRAPPC6B SFXN5 ISY1-RAB43 RNF40 PDCD6IP CARS1 AP006287.2
PIGO-AS1 AC243585.2 GTF2IP12 MYO9A TMEM14B-DT ZNF507 TEX261 MAGI3 ANKS4B MIR4519 PAXBP1-AS1 DOCK2 RNF5 AC091564.2 BAHCC1 MTA2 LTBP4 MED27 FSAF1 LOC124904686 PMS2P3 CAPN15 EIF4A3 VPS13D SMARCA4
CD2BP2 TMEM250 INKA2-AS1 UBE2Q2 FHL1 USP36 OAZ3 ENTPD6 ERH ADAMTSL4 SELENOW CT70 SIPA1L1 RBL2 BDNF-AS EFL1 FAM86JP AC008443.3 HINT3 AC010997.5 ENSG00000253695 FAM66B MBOAT7 MDM2 RMP24
AL157904.1 FDFT1 AC012358.3 RPAP3 CACUL1 NPHS1 FOSL2 GAS2L1 FAM86B1 CHMP2B CHI3L2 ENSG00000246889 ARL5B TXNRD2 ENSG00000269181 MGRN1 ENSG00000272657 B2M ENSG00000236491 FAM219A TNS1 POLE4 CCT8 AD000671.3 ATXN7L2
SKIC3 AJM1 POLE3 SLC7A6OS AC078909.1 GTPBP6 SELENOP SENP6 ZNF184 ATP5MC3 ENSG00000258658 EDN1 CENPB RPL19 ENSG00000228015 SP7 CITED2 RELCH ENSG00000272969 PEX1 TNFAIP2 AC025262.1 STAG3 KDM4D AL118558.3
MAP1S SRD5A3 THOC1 ENSG00000256482 AKNAD1 PGBD5 PPOX MDH1B PGRMC2 ENSG00000256280 ATP8B3 PHLPP1 DCAF1 FMNL2 AC126175.2 ODAD4 ENSG00000220804 ANKRD17-DT HDAC1 SNHG33 ENSG00000251445 SH3D19 HMGXB4 PRKAR2B ERCC6L
STXBP5 KAT8 SMYD4 BPTF POLR3A GOT2 PPM1A GFER NPC2 EDF1 NEIL2 WARS2 AC092916.1 MIR4659B RAB29 MED20 ENSG00000258982 AP1AR TAF15 SWT1 CCDC91 AP001453.1 LOC124906892 TMEM230 PPP1R15B
GMEB2 LOC101928965 VTA1 CSMD1 ZDHHC5 RGR SLC25A19 HOXC-AS1 AK3 INTS1 PROSER2-AS1 ENSG00000267261 CENPBD1P ELOC PURA RPL38 CEP63 GPRIN1 CMIP CPSF3 SUFU PYURF NAA15 WDR74 LINC01671
SUB1 ZNF8-ERVK3-1 NAA35 PTAR1 ADNP THOP1 AL451085.1 NBPF15 MIR548AL ECHDC2 AMN1 CEP83 SLX9 GPR35 ZFAND1 CDCA5 WDR37 HTR3A EML3 UBE3A SLC25A21 FUT1 ERICH1 PIEZO2 STN1
CCDC117 KCNQ2 UROS ZNF419 NDUFAF1 TMOD3 ZBTB9 MYRF ENSG00000236021 ATP1A1 VARS1 RGS14 KLHL17 TATDN1 RPS14 SEZ6 LCA5L AC016405.2 SLC3A2 RIMOC1 BRSK2 ROCK1 ST6GALNAC6 MRPL51 LOC100996437
ENSG00000247199 DFFA ALKBH3-AS1 CISTR TNPO2 LINC01524 VPS52 AL117378.2 NAA25 FOXP1 TSHR STEAP3 SRSF11 BSDC1 TUBGCP2 TBL1X SNTA1 LACTB2 HIP1 VPS37C PLBD1-AS1 TTC6 EXOSC7 ANXA2R CCDC88C-DT
IFI27L1 HERC5 AL354919.2 PSME1 MGA DLEU2 RRM1 KIF23 ENSG00000215154 DBIL5P IPO11 TOMM40L AQP8 ZSCAN29 ANKRD54 SRGAP3 METTL23 RUFY4 CAPG SNUPN ENSG00000259899 ENSG00000159216 ENSG00000282840 IFT22 HSD17B6
H2BC12 BCOR AC073508.3 SAT1 GSE1 RASAL2 CDKL5 NEIL1 NOL3 PPP2R5B INPP5A SOX12 DOCK7-DT TRIM59-IFT80 BAZ2A ENSG00000273345 CRYAB PRKY GPRIN2 BAG5 SLC35A3 ZZEF1 MIR4530 AC104662.2 ZFP14
ERLIN2 KIF21A ENSG00000229862 ENSG00000166848 TIMM10 SLC6A9 SNORD118 LONRF3 REXO5 ENSG00000203761 MAPKAPK5-AS1 DDX42 TEAD1 AC021422.1 LINC03099 C4orf46 GAB1 SLC2A4RG TPM4 TSNAX-DISC1 EPB41 UBL4A TFIP11-DT RTBDN ENSG00000244619
EXT1 ISCA1 HLA-E MIR3190 SCARNA13 KIF6 SMPD4P1 KCNIP2-AS1 AFG3L2 SENP1 REXO4 EBLN3P FAM21EP XRCC1 OSTM1 ENSG00000227036 UBOX5 AOPEP NCBP1 RPS23 MIMS1 LYNX1 ZBTB49 RBAKDN ORC6
GARS1 BCL3 ZNHIT2 ENSG00000277602 ENSG00000269038 ARF5 UBR3 ENSG00000279599 AC064836.3 AL161937.1 Z99943.1 STARD10 CZIB-DT MBD1 LOC124903031 RPL31 MZT2B HPF1 POLG2 BOP1 ROGDI FAM199X PACS1 RNF103-CHMP3 MADD
DHRS3 AL138966.2 RPS19 ENSG00000258384 MCM8-AS1 RHPN1 ENSG00000279306 PDCD5 WDR33 KGD4 ENSG00000251015 DHTKD1 ENSG00000261071 FBLN1 SLC25A10 MIR4458HG GIT1 SPRY4 KDF1 CRYBG3 IPO5 LRP3 ENSG00000197943 DKFZP434A062 PYROXD2
